Organism: Danio rerio
Source: Alliance of Genome Resources disease annotations
Evidence codes: IEA electronic annotation

Associated genes (14):
- ccr2 (C-C motif chemokine receptor 2): implicated via orthology, IEA based on CX3CR1 (Hsa)
- il10 (interleukin 10): implicated via orthology, IEA based on IL10 (Hsa)
- il1b (interleukin 1, beta): marker via orthology, IEA based on IL1B (Hsa)
- il6 (interleukin 6 (interferon, beta 2)): implicated via orthology, IEA based on IL6 (Hsa) | marker via orthology, IEA based on IL6 (Hsa)
- mhc1uba (major histocompatibility complex class I UBA): implicated via orthology, IEA based on HLA-B (Hsa)
- mhc1uma (major histocompatibility complex class I UMA): implicated via orthology, IEA based on HLA-B (Hsa)
- mhc1zba (major histocompatibility complex class I ZBA): implicated via orthology, IEA based on HLA-B (Hsa)
- mhc1zca (major histocompatibility complex class I ZCA): implicated via orthology, IEA based on HLA-B (Hsa)
- mhc1zda (major histocompatibility complex class I ZDA): implicated via orthology, IEA based on HLA-B (Hsa)
- mhc1zea (major histocompatibility complex class I ZEA): implicated via orthology, IEA based on HLA-B (Hsa)
- mhc1zfa (major histocompatibility complex class I ZFA): implicated via orthology, IEA based on HLA-B (Hsa)
- mhc1zja (major histocompatibility complex class I ZJA): implicated via orthology, IEA based on HLA-B (Hsa)
- tnfa (tumor necrosis factor a (TNF superfamily, member 2)): marker via orthology, IEA based on TNF (Hsa)
- tnfb (tumor necrosis factor b (TNF superfamily, member 2)): marker via orthology, IEA based on TNF (Hsa)

Disease: retinal vasculitis
A vasculitis that is characterized by inflammation of the vascular branches of the retinal artery and has symptom painless decrease of visual acuity, visual floaters, dark spot in vision, decreased ability to distinguish colors, and distortion of images such as linear images.
Identifier: DOID:11563
Parent terms: is a retinal vascular disease; is a vasculitis
